Organism: Canis lupus familiaris
Source: miRDB v6.0
Method: targets predicted by MirTarget, scored from 50 to 100; a score above 80 is most likely real

Predicted targets, score 80 to 90 (35):
ABCC2, ADIPOR2, AKAP5, ANTXR2, ATG12, ATP2B2, CAPG, CD8A, CNOT6L, CSF1R, JAG1, KCNJ8, KRT124, LOC106559329, MASP2, MED11, NAA11, NDRG4, NEK9, PAX5, PDE6H, POFUT4, PPP1R14B, PPP4R4, RAB3C,
RAP2A, RETSAT, SKI, SLC24A2, SLC26A7, SMIM14, TAB2, TBX18, TMEM169, TTC9

Predicted targets, score 90 to 100 (6):
- INTS14 (integrator complex subunit 14)
- DDHD2 (DDHD domain containing 2)
- FXYD6 (FXYD domain containing ion transport regulator 6)
- CNTNAP2 (contactin associated protein 2)
- PIK3CA (phosphatidylinositol-4,5-bisphosphate 3-kinase catalytic subunit alpha)
- PCMTD1 (protein-L-isoaspartate (D-aspartate) O-methyltransferase domain containing 1)

Transcript models since retired from RefSeq, score 80 or more (58):
XM_014110275, XM_014109177, XM_014119544, XM_534091, XM_005615503, XM_005623479, XM_005630310, XM_005629218, XM_848200, XM_005630924, XM_535146, XM_014116015, XM_014113785, XM_541145, XM_014115135, XM_005628645, XM_014116677, XM_014110316, XM_003431985, XM_014106444, XM_540138, XM_014110301, XM_005632162, XM_014118593, XM_014116679,
XM_005637371, XM_005633758, XM_005629217, XM_005618616, XM_005619538, XM_005640221, XM_543766, XM_014110328, XM_005638526, XM_863433, XM_005642288, XM_005629216, XM_014109175, XM_014116678, XM_848421, XM_005640222, XM_005629215, XM_005617066, XM_014109973, XM_014112730, XM_862432, XM_005632319, XM_003435066, XM_005637060, XM_537472,
XM_005632159, XM_005632318, XM_005632163, XM_849522, XM_005631964, XM_014116140, XM_014116680, XM_003432745

microRNA: cfa-miR-8799b
